Hes5 (hes family bHLH transcription factor 5)
Mus musculus, DoRothEA, low-confidence levels D and E

Confidence scale: A (highest, curated) to E (lowest, predicted from motifs or co-expression)

Confidence E, negative mode of regulation (264):
2310022B05Rik, 4930562C15Rik, 4931414P19Rik, 5031439G07Rik, Abcg5, Abi2, Acad8, Ace, Acot10, Acot9, Acsl1, Aldh1l1, Als2cl, Ankrd37, Aqp2, Armh3, Asb9, Atn1, Atp2a2, Bicra, C2cd2, Cacna1b, Cacul1, Capn1, Carhsp1,
Casp8, Cavin2, Cbr3, Ccdc57, Cdc23, Cenpm, Cfap100, Cftr, Chlsn, Chtop, Ciart, Cited2, Cldn3, Clip1, Col11a2, Coro2a, Cox4i2, Cpeb1, Crhr2, Crybb3, Cstf2t, Cyb5r3, Daglb, Dbn1, Dcbld1,
Dhrs4, Dlc1, Dll4, Dlx3, Dnajb1, Dnajc15, Dnmbp, Dnpep, Dpm2, Drc12, Eif3c, Elac1, Entpd2, Eogt, Ephb3, Ern2, Evi5l, Evl, Exog, Exosc1, Eya2, Fam120c, Fasn, Fbxw5, Fgd1,
Fgfr3, Foxf1, Foxo1, Frmd8, Galnt12, Galnt13, Gar1, Gfra3, Gip, Gjc1, Gldn, Gmfg, Gpi1, Gprc5c, Grap2, Grk4, Grm6, Gtf3a, Gypa, Hes1, Hey1, Hgh1, Hmgcl, Hspa1a, Hspa1b,
Icam5, Id3, Id4, Ier5l, Ifit3, Ifit3b, Il16, Il31, Ino80c, Inpp5b, Irf4, Isg15, Itga7, Jam2, Jmjd1c, Jmy, Jun, Katna1, Kif26a, Klk12, Krtap13-1, L3mbtl1, Larp6, Lcorl, Lin7b,
Lman2l, Lmo7, Lpar2, Lrrc23, Lsg1, Macroh2a1, Mapk3, Mapk8, Mapkapk3, Mars1, Mei1, Mfap3l, Mfn1, Mgat4b, Mgst2, Misp3, Mkrn1, Mras, Ms4a5, Muc6, Mycn, Myh7b, Myocd, Ngly1, Nid1,
Nop14, Nrarp, Nsmf, Olfm1, Or1f19, Or6c1, Or6c1b, P3h2, Parvb, Pccb, Pcyt1a, Pde4c, Pex3, Pfn1, Phlpp2, Pif1, Pik3r4, Pip5k1c, Pkib, Pla2g10, Plet1, Plin3, Pnma5, Pofut4, Polr3h,
Pomt1, Ppfia3, Ppfibp2, Ppp1ca, Ppp1r16a, Ppp2r3d, Prdm15, Prr7, Prss50, Prtn3, Prune1, Prune2, Ptcd3, Rab8a, Rarg, Rasl12, Rbm3, Rgs9, Rhbdf2, Rhobtb3, Rnf216, Rpe, Rpgrip1, Rpl29, Rtn4r,
Scn4b, Sds, Selenoo, Sema5b, Senp1, Sgk2, Siah1a, Siah1b, Sirt2, Slc12a4, Slc16a3, Slc17a5, Slc1a5, Slc2a7, Slc30a3, Slc38a5, Slc41a3, Slfn14, Smad4, Smad7, Stambpl1, Stmn1, Strc, Sugp2, Sult3a1,
Sult3a2, Sult5a1, Suox, Surf6, Syngap1, Synj2, Sytl3, Tacr2, Tedc1, Tfr2, Ticam1, Tle5, Tmem74b, Top1mt, Top3a, Trap1, Trappc11, Trappc9, Trpm2, Ttll12, Tyrp1, Tysnd1, Uckl1, Usp11, Usp36,
Usp46, Uts2, Vars2, Vps16, Wdr19, Zdhhc16, Zdhhc8, Zfp341, Zfp488, Zfyve21, Zmym6, Zmynd11, Znrf2, Zp3
